Compounds and their targets, DGIdb
Organism: Homo sapiens

MK-8719: OGA (inhibitor; GuideToPharmacology, TTD)
IRT-102: OGFR (TTD)
TH5487: OGG1 (inhibitor; GuideToPharmacology)
ORTICUMAB: OLR1 (TdgClinicalTrial)
CYCLOCITRAL: OPN1LW (DTC)
1,3-DIMETHYLCYCLOHEXANE: OPN1LW (DTC)
11-CIS-RETINAL: OPN1LW (DTC)
TRV734: OPN4 (TTD)
BEMA buprenorphine transmucosal: OPN4 (TTD)
Buprenorphine + naloxone: OPN4 (TTD)
Buccal fentanyl: OPN4 (TTD)
Cyt-1010: OPN4 (TTD)
OPNT001: OPN4 (TTD)
Low dose fentanyl: OPN4 (TTD)
MORPHINE GLUCURONIDE: OPN4 (TTD); ABCC3 (PharmGKB)
LEVOPROPOXYPHENE NAPSYLATE ANHYDROUS: OPN4 (TTD); CYP2D6 (DTC); CYP3A4 (DTC)
CARFENTANIL: OPN4 (TTD); OPRD1 (TTD); OPRK1 (TTD)
MAL formulation: OPN4 (TTD); OPRK1 (TTD)
NALFURAFINE HYDROCHLORIDE: OPN4 (TTD); OPRK1 (agonist; ChEMBL, TTD)
PROPOXYPHENE HYDROCHLORIDE: OPN4 (TTD); OPRM1 (agonist; ChEMBL)
MCP-202: OPRD1 (TTD)
AZD-2327: OPRD1 (TTD)
SoRI-9409: OPRD1 (TTD)
BIO-306: OPRD1 (TTD)
TRV250: OPRD1 (TTD)
TPM-1/Morphine: OPRD1 (TTD); OPRK1 (TTD); OPN4 (TTD)
MCP-201: OPRD1 (TTD); OPRK1 (TTD); OPN4 (TTD)
NRP290: OPRD1 (TdgClinicalTrial); OPRK1 (TdgClinicalTrial); OPRM1 (TdgClinicalTrial)
SUFENTANIL: OPRD1 (TdgClinicalTrial); OPRK1 (TdgClinicalTrial); OPRM1 (agonist; GuideToPharmacology, TEND, TdgClinicalTrial)
MU DELTA: OPRD1 (TdgClinicalTrial); OPRM1 (TdgClinicalTrial)
DEXTROMORAMIDE: OPRD1 (agonist; ChEMBL); OPRK1 (agonist; ChEMBL); OPRM1 (agonist; ChEMBL)
AXOMADOL: OPRD1 (agonist; ChEMBL); OPRM1 (agonist; ChEMBL); OPRK1 (agonist; ChEMBL)
AZD7268: OPRD1 (agonist; ChEMBL, GuideToPharmacology)
ADL-5747: OPRD1 (agonist; ChEMBL, TTD)
SNC80: OPRD1 (agonist; DTC, GuideToPharmacology); CYP3A4 (DTC); CYP2D6 (DTC)
DSTBULET: OPRD1 (agonist; GuideToPharmacology)
[D-ALA2]DELTORPHIN II: OPRD1 (agonist; GuideToPharmacology)
PN6047: OPRD1 (agonist; GuideToPharmacology)
[3H]DELTORPHIN II: OPRD1 (agonist; GuideToPharmacology)
[3H][D-ALA2]DELTORPHIN I: OPRD1 (agonist; GuideToPharmacology)
